Organism: Homo sapiens
Source: KEA3, PIPs library
Content: binding partners predicted by PIPs

Interacting proteins (26):
- PDGFRA (platelet derived growth factor receptor alpha)
- NFKBIA (NFKB inhibitor alpha)
- PRKCG (protein kinase C gamma)
- SMAD3 (SMAD family member 3)
- ACTG1 (actin gamma 1)
- PPID (peptidylprolyl isomerase D)
- KAT2A (lysine acetyltransferase 2A)
- STAT6 (signal transducer and activator of transcription 6)
- PRKCZ (protein kinase C zeta)
- PDGFRB (platelet derived growth factor receptor beta)
- KPNA2 (karyopherin subunit alpha 2)
- PARD6A (par-6 family cell polarity regulator alpha)
- KIT (KIT proto-oncogene, receptor tyrosine kinase)
- STAT3 (signal transducer and activator of transcription 3)
- TCF3 (transcription factor 3)
- SMAD2 (SMAD family member 2)
- JAK2 (Janus kinase 2)
- CALM2 (calmodulin 2)
- STAT1 (signal transducer and activator of transcription 1)
- INSR (insulin receptor)
- FRS3 (fibroblast growth factor receptor substrate 3)
- APC (APC regulator of Wnt signaling pathway)
- MAP2K2 (mitogen-activated protein kinase kinase 2)
- STAT5A (signal transducer and activator of transcription 5A)
- PRKCI (protein kinase C iota)
- RELA (RELA proto-oncogene, NF-kB subunit)

Kinase: CHUK (component of inhibitor of nuclear factor kappa B kinase complex)
